Organism: Rattus norvegicus
Source: Rat Genome Database disease ontology annotations
Evidence codes: IDA direct assay; IEP expression pattern; IMP mutant phenotype; ISO sequence orthology

Genes annotated directly (31):
- Ada (adenosine deaminase): IMP PMID:20228181
- Adipoq (adiponectin, C1Q and collagen domain containing): ISO from CTD PMID:25945502
- Adora2a (adenosine A2a receptor): ISO PMID:19909990
- Adrb2 (adrenoceptor beta 2): IMP PMID:18987456; ISO PMID:20546540
- Agt (angiotensinogen): ISO PMID:21393362
- Alox5 (arachidonate 5-lipoxygenase): IMP PMID:8111595
- Cat (catalase): ISO from CTD PMID:15612528
- Ccl2 (C-C motif chemokine ligand 2): IEP PMID:18555988
- Creld1 (CRELD disulfide isomerase 1): ISO from ClinVar PMID:25741868
- Ghrh (growth hormone releasing hormone): ISO from CTD PMID:22308467
- Hmbs (hydroxymethylbilane synthase): ISO from ClinVar PMID:11013452
- Hspa12b (heat shock protein family A (Hsp70) member 12B): ISO from CTD PMID:38901789
- Il13 (interleukin 13): ISO PMID:15635619
- Il17a (interleukin 17A): ISO from CTD PMID:28600744
- Il18 (interleukin 18): ISO PMID:19394645
- Il1b (interleukin 1 beta): ISO PMID:19875734
- Il33 (interleukin 33): ISO PMID:26437894
- Mapk14 (mitogen activated protein kinase 14): ISO from CTD PMID:39142713
- Mif (macrophage migration inhibitory factor): ISO PMID:17277045
- Nlrp3 (NLR family, pyrin domain containing 3): ISO from CTD PMID:33012731
- Nos2 (nitric oxide synthase 2): IEP PMID:14767587; IEP PMID:16256382
- Nos3 (nitric oxide synthase 3): IEP PMID:14767587; ISO from CTD PMID:16844920
- Parp1 (poly (ADP-ribose) polymerase 1): ISO from CTD PMID:11818323
- Sftpa1 (surfactant protein A1): susceptibility, ISO PMID:16162765
- Sgms1 (sphingomyelin synthase 1): IDA PMID:12353928; IEP PMID:12353928; IMP PMID:12353928
- Spop (speckle type BTB/POZ protein): ISO from ClinVar PMID:25741868
- Tacr1 (tachykinin receptor 1): ISO PMID:19633070
- Tgfa (transforming growth factor alpha): ISO from CTD PMID:11919079
- Tlr4 (toll-like receptor 4): ISO PMID:19376887
- Tnf (tumor necrosis factor): ISO from CTD PMID:21188088; ISO PMID:9628235
- Vegfa (vascular endothelial growth factor A): IDA PMID:16793871

Further genes annotated to more specific terms (11):
Ccn4, Dnm1l, Fis1, Gucy1a1, Hmox1, Hspa1a, Hspa1b, Mfn2, Skil, Smad7, Tgfb1

Disease: pulmonary edema
A respiratory failure that is characterized by the accumulation of fluid in the lung tissues causing disturbance of the gas exchange that may lead to respiratory failure.
Identifier: DOID:11396
Synonyms: Pulmonary Edemas; Wet Lung; Wet Lungs
Parent terms: is a respiratory failure
Child terms with annotated genes: Paraquat Lung (4); Pulmonary Edema of Mountaineers (7)
